# ZSCAN23 (zinc finger and SCAN domain containing 23)

Organism: Homo sapiens
Source: ChEA3 tissue library, innate immunity
Content: genes co-expressed with the factor in samples of this tissue

Co-expressed genes (300):
ERBB4 KIF1B DCC TENM1 PPP1R9A NTRK2 MTCL3 VGLL3 NBEA FIGN LRRC4C AFDN ZNF608 EDNRB MPDZ RELN TRIM2 LIFR CLVS2 RFX3 ZIC3 TMEM47 SCN3A QKI LRP2
FNBP1L TENM3 LRP1B FAT3 PABPC5 RORA MAGI3 FZD3 PREX2 LRP6 THSD7A ZFHX4 PARD3B DACH1 PDE3A CSRNP3 MYEF2 EML5 CRACD APP PCDHB3 SCRN1 RUFY3 COL4A5 DENND5B
ROBO1 IGFBPL1 MAP2 PCYT1B GAB1 SOX9 COL11A1 PTPRZ1 ASXL3 FLRT3 TOX3 ANKRD50 AKT3 CEP290 ADGRL3 FGFBP3 MCC ADGRB3 ZNF354C MAP1B BICD1 ZIC5 KATNAL1 TMEFF1 PEG3
PCLO AKAP6 NSD3 PTPRT POU3F4 EPHA5 PCDH18 TMEM178B NOS1AP SOX4 FAT4 MAGI1 GRID2 GRIA3 ARL10 LRATD2 NCKAP5 EFNB2 PNMA2 NR3C2 STOX2 CAMK4 ABI2 RP3-403A15.5 WDR27
MDGA2 MMP16 PGAP1 WNT3 SLC16A14 CNTN2 ADGRL2 KIAA1549L MBOAT2 UNC5D LIMCH1 MASP1 PLCH1 PYGO1 WNK3 KALRN ENAH DCX AFAP1 ADCY1 CACNA2D1 ZKSCAN1 KIT ZNF532 LRCH2
ATP2B4 PCDHA6 LTBP1 DDX6 GLI3 GRM5 CCDC102B PCDH17 ASCL1 ANK2 ZEB1 PTPN21 RCN1 MAP6 TP53BP1 SEPTIN11 DHX40 MYH10 PLXNA2 POU3F2 CADM3 PCDHB2 LRP4 CXXC4 CTNND2
PCDHB10 MID1 PTPRF NFIA SDK1 GRIA4 PBX1 GSK3B RHBDL3 ZNF711 CBX5 KLF12 LRATD1 RAB3C TMEM200C MN1 PLP1 PODXL NEUROG2 ADAM22 RFTN2 ADCYAP1R1 PTPRG WASF3 PAK3
CNTN4 ROBO2 MAP4K4 BSN PRRC2B KIF5C TRIOBP SPTBN1 MSI2 ARK2C LRRN3 TET1 ABAT SOX11 TAGLN3 KIF21A ITSN1 DLG5 TJP1 CNTN1 GREB1L TMTC2 IGSF11 COL25A1 CASD1
SPHKAP MARCHF6 KIF5A ITGB8 YAP1 PDE1C TTC3 PFN2 HMGCS1 DCLK1 FAT1 KIAA1549 TNKS NOVA2 GUCY1A2 MAPK10 CXADR CHL1 NEO1 WNT7A CASC3 MEGF10 CELSR2 GOLGA2P10 GOLGA6L9
DDAH1 PCDH7 AP2B1 FIBIN EGLN1 EPB41L4B PCDHGB7 JAM2 CDON PCDHB5 SGCB SCAMP1 ST8SIA1 GFRA1 PCDHB12 TENM2 WWTR1 SLITRK6 SLC35F1 RUNX1T1 PEG10 PCDHA11 PTPN13 MTCL1 TNIK
SYT1 GPM6B KRAS CEP97 DPP10 ZIC1 KIAA1958 NCKAP1 CHD7 FBXO11 DYNC1H1 ARHGAP21 GRIA1 YES1 NUDT3 ELAVL2 DZIP1 KIF3A SEPTIN3 CASK PRSS12 PAX3 GAREM1 RBFOX2 ELMOD1
FSTL5 AUTS2 VANGL2 NINL KCNQ3 PTPN11 LAMA2 CDC42BPA GPR161 KLHL23 PTPRD SYT11 C14orf132 PPP1R3C LRRTM2 NRG3 DST TMEFF2 PPFIA2 CRISPLD1 CBX1 FRAS1 FHOD3 KIF1A CRB2
